Organism: Mus musculus
Source: CellMarker 2.0
Tissue: Alveolus
Condition: normal

Marker genes (2):
- Igkv14-126 (immunoglobulin kappa variable 14-126): reported as IgM; experiment (PMID 34417156)
- Cd19 (CD19 antigen): experiment (PMID 34417156)

Cell type: B cell, Alveolus
Cell Ontology: CL:0000236
Papers: Single-cell transcriptomics reveals lasting changes in the lung cellular landscape into adulthood after neonatal hyperoxic exposure. Redox biology 2021 (PMID 34417156)
